microRNA set: negative regulation of establishment of T cell polarity (GO:1903904)
Species: Homo sapiens
Database: miEAA, GO Annotations indirect mature

microRNAs (20):
hsa-miR-4437, hsa-miR-374a-5p, hsa-miR-6877-3p, hsa-miR-4486, hsa-miR-4314, hsa-miR-5189-5p, hsa-miR-4674, hsa-miR-1260a, hsa-miR-6819-3p, hsa-miR-6749-3p, hsa-miR-3187-5p, hsa-miR-612, hsa-miR-378g, hsa-miR-1224-3p, hsa-miR-6860, hsa-miR-1285-3p, hsa-miR-124-3p, hsa-miR-1260b, hsa-miR-6778-3p, hsa-miR-532-3p
